microRNA set: glutamine catabolic process (GO:0006543)
Species: Mus musculus
Database: miEAA, GO Annotations indirect mature

microRNAs (12):
- mmu-miR-10a-5p
- mmu-miR-10b-5p
- mmu-miR-1195
- mmu-miR-1199-5p
- mmu-miR-181a-5p
- mmu-miR-298-5p
- mmu-miR-3089-5p
- mmu-miR-339-5p
- mmu-miR-5135
- mmu-miR-706
- mmu-miR-709
- mmu-miR-876-5p
